MAZ (MYC associated zinc finger protein)
Homo sapiens, DoRothEA

Confidence scale: A (highest, curated) to E (lowest, predicted from motifs or co-expression)

Confidence C, positive mode of regulation (72):
ACAP3, ACTN1, AGPAT3, AGRN, AHDC1, AP3D1, ARAP1, ARID1A, BCAR1, CABIN1, CACNA1A, CCDC97, CELF5, CLIP2, COL1A1, CRTC1, CSK, CTDSP1, DGKZ, DVL1, EPB41L1, FAAP20, FBXL19, FOXP1, GIT1,
GPR137, GSE1, HNRNPF, IRF2BP1, KCTD15, KCTD2, KDM2B, KLF16, LASP1, MAPKAPK3, MARK2, MED16, MFSD12, MLLT1, MMP1, MNT, MSI2, MYC, MYLK, NCOR2, NFIA, NOSIP, PALM, PDXK, PLXNB2,
PPFIA3, PPP1R9B, PRPF31, PRR12, PTPA, RNF220, SERPINH1, SLC4A2, SOX12, SRCIN1, SSBP4, ST3GAL2, STAT6, STK10, STK11, STK32C, SYNGAP1, TACC3, TCF3, TRIM47, UBTF, ZBTB7A
